Microdontia (disorder)
Homo sapiens, DisGeNET, all sources

UMLS: C0240340
Class: Congenital Abnormality

Score 0.1 to 0.3 (103):
FGF3, PAX9, TRPS1, WNT10B, WNT10A, AMELX, C1R, C1S, CACNA1C, CDH3, COL1A1, COL3A1, COL5A1, COL5A2, DLX3, EDA, ELN, EVC, EYA1, FGFR1, FOXC1, GHR, GJA1, GLI1, GTF2I,
IDUA, IRF6, LIMK1, LRP6, LTBP3, MSX1, MYO7A, ORC1, P4HB, PCNT, PIGA, PIK3R1, PITX2, PRKD1, NECTIN1, RAP1A, RAP1B, RBBP8, DPF2, REV3L, RFC2, SIX1, SRP54, TFAP2A, TGFA,
SUMO1, USH2A, KDM6A, CLIP2, PCGF2, KMT2D, AXIN2, TP63, BAZ1B, RECQL4, EIF2AK3, CHST3, PIGL, GTF2IRD1, IFT140, SEC23A, WDR4, EDAR, CHSY1, PLXND1, KAT6B, ATP6V0A2, WHRN, B3GAT3, TBL2,
SLC25A24, SMARCAL1, MLXIPL, IFT52, SBDS, DYNC2LI1, NOP10, NHP2, IFT122, CCDC47, MCOLN1, ARID1B, WDR35, WDR19, EDA2R, BCL11B, EFL1, PDZD7, ADGRV1, UBE3B, IFT43, TWIST2, EDARADD, EVC2, DNAJC21,
CKAP2L, UBR1, HEPHL1

Score below 0.1, mostly text-mined (6):
- TBX1 (T-box transcription factor 1)
- SMOC2 (SPARC related modular calcium binding 2)
- ABCA4 (ATP binding cassette subfamily A member 4)
- LAMA2 (laminin subunit alpha 2)
- TFAP2B (transcription factor AP-2 beta)
- GREM2 (gremlin 2, DAN family BMP antagonist)
